Organism: Mus musculus
Source: miEAA, miRTarBase mature

microRNAs (1):
- mmu-miR-34b-5p

microRNA set: C030039L03Rik
